Organism: Xenopus laevis
Source: Gene Ontology annotations
Aspect: biological process
Evidence codes: IEA electronic annotation; IMP mutant phenotype; ISS sequence or structural similarity

Genes annotated directly (5):
- smad1.L (SMAD family member 1 L homeolog): acts upstream of or within, ISS
- wnt4.L (Wnt family member 4 L homeolog): acts upstream of or within, IMP PMID:19223472
- smad1.S (SMAD family member 1 S homeolog): acts upstream of or within, ISS
- lhx1.L (LIM homeobox 1 L homeolog): acts upstream of or within, ISS
- smad2.L (SMAD family member 2 L homeolog): acts upstream of or within, IEA

Further genes annotated to more specific terms (15):
edil3.L, grem1.L, hwa.L, inhbb.L, pgat.L, pld6.S, rlim.L, rlim.S, ror2.L, sdc4.L, tbx20.L, tbxt.S, tdrd5.L, wnt11.S, wnt8a.L

GO term: embryonic pattern specification
The process that results in the patterns of cell differentiation that will arise in an embryo.
Identifier: GO:0009880
Parent terms: is a pattern specification process; part of embryo development
Child terms with annotated genes: embryonic axis specification (14); blastoderm segmentation (6)
